Gene list: regulation of interleukin-10 production
Species: Homo sapiens
Database: Harmonizome dataset GO Biological Process Annotations 2023
Description: Any process that modulates the frequency, rate, or extent of interleukin-10 production. (Gene Ontology, GO_0032653)
Link: http://amigo.geneontology.org/amigo/term/GO_0032653
Set type: biological process
Association: gene-biological process associations from curated gene annotations
Measurement: association by literature curation

Genes (47):
- AGER (advanced glycosylation end-product specific receptor)
- CD274 (CD274 molecule)
- CD28 (CD28 molecule)
- CD40LG (CD40 ligand)
- CD46 (CD46 molecule)
- CD47 (CD47 molecule)
- CLEC7A (C-type lectin domain containing 7A)
- DLL1 (delta like canonical Notch ligand 1)
- F2RL1 (F2R like trypsin receptor 1)
- FCGR2B (Fc gamma receptor IIb)
- FOXP3 (forkhead box P3)
- HLA-DRB1 (major histocompatibility complex, class II, DR beta 1)
- HMGB1 (high mobility group box 1)
- HSPD1 (heat shock protein family D (Hsp60) member 1)
- IL12B (interleukin 12B)
- IL13 (interleukin 13)
- IL23A (interleukin 23 subunit alpha)
- IL23R (interleukin 23 receptor)
- IL4 (interleukin 4)
- IL6 (interleukin 6)
- INAVA (innate immunity activator)
- IRF4 (interferon regulatory factor 4)
- ISG15 (ISG15 ubiquitin like modifier)
- JAK3 (Janus kinase 3)
- LGALS9 (galectin 9)
- LILRB1 (leukocyte immunoglobulin like receptor B1)
- LILRB4 (leukocyte immunoglobulin like receptor B4)
- LILRP2 (leukocyte immunoglobulin-like receptor pseudogene 2)
- MMP8 (matrix metallopeptidase 8)
- NOD2 (nucleotide binding oligomerization domain containing 2)
- PDCD1LG2 (programmed cell death 1 ligand 2)
- PIBF1 (progesterone immunomodulatory binding factor 1)
- PLCG2 (phospholipase C gamma 2)
- PRKCZ (protein kinase C zeta)
- PYCARD (PYD and CARD domain containing)
- STAT3 (signal transducer and activator of transcription 3)
- SYK (spleen associated tyrosine kinase)
- TIGIT (T cell immunoreceptor with Ig and ITIM domains)
- TLR4 (toll like receptor 4)
- TLR9 (toll like receptor 9)
- TNFRSF21 (TNF receptor superfamily member 21)
- TNFSF4 (TNF superfamily member 4)
- TRIB2 (tribbles pseudokinase 2)
- TSLP (thymic stromal lymphopoietin)
- TYROBP (transmembrane immune signaling adaptor TYROBP)
- VSIR (V-set immunoregulatory receptor)
- XCL1 (X-C motif chemokine ligand 1)
